SHOX human tf ARCHS4 coexpression
Homo sapiens, Enrichr library ARCHS4 TFs Coexp

Set type: genes whose expression correlates most with the named gene across public RNA-seq samples
Resource: http://amp.pharm.mssm.edu/archs4

Genes (299):
ABC7-42418200C9.1, AC000367.1, AC006509.7, AC008686.1, AC073055.2, AC073065.3, AFMID, AL354828.2, ALG14, AP1M1, APOBEC3D, APOOL, ARHGEF26, ARID3A, ATAD3C, AVL9, BCDIN3D, BMPR1B, BPNT1, BROX, BTBD9, BTN3A2, C10orf67, C4orf36, C5AR2,
CA5A, CACNA1A, CACNA1D, CADM1, CCDC170, CCNB3P1, CCNI2, CD47, CDKL1, CEP41, CEP43, CFAP251, CHST12, CHST5, CHST6, CIBAR1P2, CICP27, CMB9-22P13.1, CNNM2, CNOT6L, CNR2, COA8, COMMD4, CPEB1, CSF2RA,
CTD-2062F14.2, CTD-2299E8.1, CTD-2521M24.4, DCUN1D3, DDX50P1, DNAJB5P1, DNASE1, DNMT3A, DPP6, DPPA4, DYDC1, EEF1A1P31, EFCAB11, EMX2, ERCC4, EYA1, FADS3, FAM124A, FAM184B, FBXL17, FBXL18, FGF23, FKBP9P1, FOXP1, GBP1P1,
GCM1, GDPGP1, GJD2, GMFB, GPLD1, GPM6A, GPR35, GPR85, GTF2H5, GTF2IP13, HEPACAM, HERC2P5, HERC2P8, HMGN1P14, HNRNPA1P40, HNRNPA1P54, HS3ST1, HTATSF1P1, IBA57, IRF2BPL, KB-1980E6.2, KCNG4, KCNJ15, KCNJ2, KCNJ3,
KLLN, LCMT2, LIN52, LIPH, LMOD3, LPIN3, LRAT, LRRC37A, LRRC69, LRTM1, LYPD4, MACC1, MAFF, MARCKSL1P2, MARVELD2, MARVELD3, MAST4, MAVS, ME2, MED19, MEMO1, METTL2A, MGC2752, MIX23, MIXL1,
MLLT3, MMAB, MMACHC, MOGAT3, MORC2, MRPS17P1, MTCYBP18, MTHFD2P1, MTND4P24, MYO10, MYO15A, MYO3B, NABP1, NDUFV3, NEDD4L, NEDD9, NEGR1, NEK5, NEK8, NEUROD1, NEUROD2, NIFKP4, NOG, NPFFR1, NPM1P40,
NTNG1, NUBPL, NUGGC, ONECUT3, OSBPL6, OXA1L, PAQR7, PCDHB1, PCDHGA10, PCNX2, PDE11A, PDGFA, PDZD7, PGBD4, PIAS2, PLAG1, PLCE1, PLD5, PLEKHA3, PPARA, PPIL6, PRRG3, PSG2, PTGIR, RAB12,
RAD52, RAD54L2, RBM22P2, RHD, RHOXF2B, RIC3, RIC8B, RILPL1, RNF122, RNF150, RNF168, RNF24, RP1-296G17.3, RP1-34L19.1, RP11-111M22.2, RP11-113I24.1, RP11-154D6.2, RP11-179A10.2, RP11-229P13.2, RP11-24B13.2, RP11-290O12.1, RP11-307A17.2, RP11-324H7.1, RP11-325O24.5, RP11-354K4.1,
RP11-358L22.2, RP11-44D5.1, RP11-44M6.3, RP11-473P24.2, RP11-484L7.1, RP11-503N18.5, RP11-617J18.1, RP11-628J14.1, RP11-694O4.1, RP11-820K3.2, RP11-93O17.2, RP13-93L13.2, RP3-455H14.1, RP3-499B10.3, RP4-569D19.5, RP5-928E24.4, RPGRIP1, RPL32P3, RPS3AP46, RPS6KA5, RPS6KA6, RPSAP48, RSKR, RSRC1, SCAND2P,
SCIN, SCLY, SCUBE1, SCYL3, SENP2, SFI1, SINHCAFP3, SIX3, SLC25A16, SLC25A45, SLC25A48, SLC26A8, SLC2A4, SLC35E3, SLC60A2P1, SLITRK4, SLITRK5, SNX22, SPATA17, SPATA4, SPINK9, SRGAP1, SSTR2, STAG2, SULT1A1,
SUZ12P1, TFAP4, TIMM50, TLCD2, TNFSF13B, TPH1, TRIM41, TRIM72, TSLIG1, TSLIG3C, TTC28, TTC39C, U2AF1L4, UBTFL9, UBXN2A, USP27X, USP8, VDAC1P8, VRK3, WIPF2, WIPF3, WNT7A, YIPF4, Z97634.3, ZBTB8A,
ZBTB8B, ZC2HC1C, ZC3H8, ZNF26, ZNF268, ZNF283, ZNF302, ZNF320, ZNF333, ZNF347, ZNF397, ZNF414, ZNF419, ZNF527, ZNF557, ZNF665, ZNF674, ZNF688, ZNF70, ZNF891, ZNG1C, ZNG1E, ZNHIT1, ZSWIM1
